Organism: Rattus norvegicus
Source: Gene Ontology annotations
Aspect: biological process
Evidence codes: IEA electronic annotation; ISO sequence orthology; ISS sequence or structural similarity

Genes annotated directly (3):
- Gpld1 (glycosylphosphatidylinositol specific phospholipase D1): involved in, ISS; ISO
- Srf (serum response factor): acts upstream of or within, ISO | involved in, IEA; ISO
- Itgb1 (integrin subunit beta 1): acts upstream of or within, ISO

Genes annotated directly: involved in, ISO (15):
Mmrn2, Cripto, Efnb2, Egr3, Pacsin2, Akt1, Ctnnd1, Grem1, Slit2, Mia3, Micall1, Pik3r3, Nr4a1, Robo1, Vegfa

Genes annotated directly: involved in, IEA; ISO (7):
Adtrp, Cdh5, Clec14a, Ehd4, Ephb4, Fgf2, Nrp1

GO term: cell migration involved in sprouting angiogenesis
The orderly movement of endothelial cells into the extracellular matrix in order to form new blood vessels involved in sprouting angiogenesis.
Identifier: GO:0002042
Parent terms: is a blood vessel endothelial cell migration; part of sprouting angiogenesis
